OACP4C
Homo sapiens, Harmonizome dataset COSMIC Cell Line Gene CNV Profiles

cell line derived from -666 (Catalogue of Somatic Mutations In Cancer)

Set type: cell line
Association: gene-cell line associations by copy number variation of gene across cell lines
Measurement: copy number variation by microarray

High copy number (946):
MIR3960, NIBAN2, ST6GALNAC6, MIR4672, MAP1LC3C, STXBP1, LOC285000, TTC16, CDK9, FPGS, CXCR1, PIP5KL1, SH2D3C, AK1, MIR3911, TOR2A, ENG, ST6GALNAC4, PTRH1, CFAP157, PTP4A2, ADD3, ADGRB2, NXN, HCRTR1,
EXO1, VAMP8, MAT2A, GGCX, PLD5, SYNC, NHSL3, MIR4254, GREM2, CAPG, COL16A1, SPOCD1, TMEM150A, YARS1, RBBP4, SFTPB, MIR3183, TIMM22, RNF181, TCF7L1, SH2D6, LOC100630918, USP39, TSLIG1, VAMP5,
ELMOD3, C2orf68, RETSAT, PEF1, TGOLN2, GAREM2, LRP4-AS1, OPN3, CKAP5, KIF3C, ACOT13, LRP4, ALDH5A1, MIR3123, TDP2, HADHA, RNF24, MICU1, HSPA12B, FH, CHML, SPEF1, TLR4, ADSS2, SPMIP3,
DNAJB12, C6orf62, LINC00851, MIR5582, CDC25B, CSTPP1, ASXL2, MAVS, AP5S1, GMNN, SNORD67, ESRRG, ZBTB18, CATSPERE, SMOX, KMO, ADISSP, DZANK1, DESI2, PANK2, CENPB, DDIT4, KIAA0319, MIR103A2, MIR103B2,
WDR64, CEP170, PET117, OR2T3, OR14I1, HNRNPU, OR2T27, CEACAM19, NAXE, APOC1, SVBP, CEACAM16, APOC2, P3H1, APOC1P1, RAB10, OR2T12, KIRREL1, DRC8, KAT14, HAPLN2, LOC339529, PRCC, OR14C36, OR2M4,
OR2M7, GPATCH4, OR2M3, OR2L5, OR2L2, OR2L8, C1orf50, COX20, ISG20L2, CRABP2, INSRR, OR2AK2, ZNF133, ERMAP, CEACAM22P, CEACAM20, OR2T6, SH2D2A, OR2T1, BCAN, TMEM200C, METTL25B, BCAM, FMN2, SH3BP5L,
OR2M1P, MIR3124, CLPTM1, LOC100129924, ZNF691, OR2T4, BCL3, LOC646268, OR2T5, MRPL24, OR2G6, OR2M2, CBLC, OR2T2, OR2T33, RELB, HDGF, RGS7, RIPOR2, OR2L1P, CLDN19, PVR, IGSF23, MIR3976, MIR4531,
TTC24, ANO3, MIR4676, OR2L3, NES, RPS7P5, APOC4-APOC2, LYPD8, CD1B, CD1E, ECD, MNDA, CNST, SPTA1, OR13G1, PLOD3, CD1A, OR6F1, OR6P1, OR6K2, ARHGEF11, CD1C, IGFBP4, OR2C3, OR2T8,
MCU, CLDN15, MIR4677, ZNF670, LINC02897, NTRK1, DNAJC9, MOGAT3, TNS4, OR6N1, CDC50B, OR6N2, OR14A16, FAM149B1, VN1R5, SCCPDH, APOE, DNAJC9-AS1, MIR4653, ZNHIT1, LINC03033, TRIM58, NAT16, ZNF695, ETV3L,
NUDT13, VGF, GCSAML-AS1, OR2W3, TOP2A, OR2B11, OR10X1, GJD3, CD5L, OR10T2, LINC00526, ETV3, FCRL4, FCRL3, FCRL2, FCRL1, PLA2G12B, OIT3, SYT16, MIR3916, LOC255654, ZNF124, PEAR1, SNAPC1, OR2L13,
P4HA1, OR10K1, LRRC71, IQGAP3, OR10Z1, MRPS16, AKT3, OR10K2, ZNF670-ZNF695, ZNF669, CD1D, FCRL5, FIS1, PRKCH, ZNF496, OR1C1, AP1S1, GCSAML, SDCCAG8, CYCSP52, OR2W5, TOMM40, OR6K3, NLRP3, OR11L1,
NECTIN2, OR2G2, TFB2M, OR10R2, OR2G3, OR6K6, MIR765, PMF1-BGLAP, NEK9, SDC1, SMG5, TMED10, PAQR6, RAB25, TMEM79, TSACC, ARHGEF2, ZNF180, LRRC30, MSTO2P, RXFP4, SCARNA4, CCT3, MEF2D, BGLAP,
ZC2HC1C, PMF1, SERPINE1, PUM2, MSTO1, GLMP, SLC25A44, RIT1, POU5F1P4, SYT11, VANGL1, UBQLN4, YY1AP1, WDR35, RUSC1, LAMTOR2, LAMA1, TRIM56, VHLL, MATN3, FOS, ASH1L-AS1, AHCTF1, MIR555, GON4L,
CCR7, SSR2, MEX3A, LAPTM4A, LOC100192426, KHDC4, CASQ2, DAP3, ZNF229, LINC00668, NHLH2, ASH1L, SEMA4A, SLC22A15, KRTCAP2, TFR2, ENTREP3, MUC3A, MUC3B, MUC12, ADAM15, MUC17, POP7, MAB21L3, MIR92B,
SLC12A9, LDB3, MIR25, FDPS, TRIM46, MBLAC1, DPM3, ZAN, TSC22D4, ZSCAN21, CASTOR3P, MIR106B, PILRA, PILRB, ACTL6B, GBA1, STAG3, EFNA1, SCAMP3, AGFG2, EFNA3, EFNA4, THBS3, MIR9-1HG, MIR9-1,
EPHB4, SRRT, FBXO24, MCM7, TRAPPC14, COPS6, PMS2P1, LAMTOR4, UFSP1, GPC2, LRCH4, MTX1, MUC1, MOSPD3, EPO, ZCWPW1, ACHE, LMNA, GAL3ST4, SPACDR, PPP1R35, HCN3, CNPY4, ZNF3, TAF6,
SAP25, PCOLCE, PVRIG, NYAP1, AP4M1, PCOLCE-AS1, PKLR, GIGYF1, RUSC1-AS1, MEPCE, PTPRM, CLK2, MIR4658, SLC50A1, SPDYE3, RHBG, GNB2, MIR93, TRIP6, AZGP1, LINC00659, ZBTB7B, ZKSCAN1, CETN1, DCST1,
LENEP, DLGAP1-AS4, PYGO2, FLAD1, DCST2, OGFR, SHC1, MIR4258, LINC00470, CKS1B, DLGAP1-AS3, OGFR-AS1, MRGBP, AZGP1P1, PBXIP1, LOC100505666, NTSR1, PMVK, ATP5MF, PTCD1, BUD31, NDC80, ZNF655, TYMS, ZKSCAN5,
CYP3A5, ATP5MF-PTCD1, CLUL1, YES1, METTL4, CYP3A4, CYP3A43, GJC3, TRIM4, ZBED8L, SMCHD1, ZSCAN25, RARA, ZNF789, SLCO4A1, CPSF4, CYP3A7, ZNF394, CDC6, CYP3A7-CYP3A51P, P4HA3, ENOSF1, OR2AE1, CBX3P2, MTG2,
MYL12B, MYL12A, TGIF1, CLDN12, GTPBP10, DLGAP1-AS1, HRH3, ARPC1B, TMEM130, ADCYAP1, STEAP2, STEAP1, PSMA7, LOC101409256, MIR3609, ARPC1A, MYH16, SS18L1, PDAP1, LSM14B, DPY19L2P4, PGM2L1, NPTX2, TRRAP, UBE2Q1,
MIR133A2, WIPF2, MSL1, BAIAP2L1, MIR1-1HG, KPNA7, RAPGEFL1, SHE, KCNN3, CRMA, CHRNB2, MIR1-1, BRI3, ADAR, SMURF1, ADRM1, LAMA5, POLD3, CABLES2, LIPT2, MIR4758, MGC72080, GATA5, SRI, RPS21,
CACNA2D1, STEAP4, KCNE3, RBBP8NL, CASC3, ASNS, OSBPL2, IL6R, NR1D1, CDK14, ATP8B2, OCM2, AQP10, HAX1, MIR190B, CFAP141, FZD1, AKAP9, TAF4, SAMD9L, UBAP2L, SAMD9, TPM3, LTAP1, ADAM22,
GATAD1, NUP210L, INTS3, LRRD1, ANKIB1, JTB, TFPI2, GATAD2B, SEM1, PEX1, CRTC2, KRIT1, SLC27A3, RPS27, RAB13, RBM48, MGC16142, LOC100506136, CYP51A1, CREB3L4, SLC39A1, ERVW-1, HEPACAM2, GNG11, DENND4B,
BET1, SGCE, S100A7P3, FAM133B, PON3, S100A4, ASB4, AGR3, AGR2, S100A7, S100A6, CEBPB, PON2, S100A13, GNGT1, S100A2, S100A3, SDHAF3, CASD1, SNORA58, DLX6, DLX5, PDK4, PON1, S100A5,
THRA, SNAPIN, TAC1, S100A1, NPR1, SLC25A13, MIR4652, S100A14, COL1A2, TSPAN13, CHTOP, DYNC1I1, S100A12, ILF2, S100A9, VPS50, PGLYRP4, S100A16, DLX6-AS1, S100A7A, PEG10, PGLYRP3, S100A8, CGN, CDK6,
MIR653, MIR489, TUFT1, CALCR, MIR554, TIPE2, SCNM1, MED24, PPP1R9A, CSF3, SNORD124, TNFAIP8L2-SCNM1, PSMD3, LYSMD1, C1orf56, TMOD4, SEMA6C, VPS72, POGZ, GABPB2, ZNF687, PSMB4, CDC42SE1, PTPN1, PSMD4,
PI4KB, MLLT11, PIP5K1A, PRUNE1, ANXA9, BNIPL, MINDY1, GSDMA, LRRC3C, ORMDL3, GSDMB, CDK12, ZPBP2, NSUN2, PLEKHG4B, SRD5A1, LRRC14B, NEUROD2, PDCD6, IRX2, LOC100506688, MIR4635, CCDC127, SLC12A7, IRX4,
AHRR, UBE2QL1, NKD2, IRX2-DT, EXOC3-AS1, SDHA, CLPTM1L, MIR4457, EXOC3, SLC6A19, SLC9A3-OT1, NDUFS6, TPPP, PPP1R1B, MRPL36, CEP72, SLC9A3, MIR4456, MIR4454, MIR4277, LINC02145, MED10, LOC100996325, TRIP13, SDHAP3,
IRX1, SLC6A3, LPCAT1, SLC6A18, LOC728613, STARD3, CFAP90, TERT, ADAMTS16, CCT5, ROPN1L, ZDHHC11, TCAP, ROPN1L-AS1, DAP, CMBL, MARCHF6, ANKRD33B, PNMT, ATPSCKMT, FASTKD3, MTRR, LOC729506, BASP1-AS1, C5orf22,
TARS1, GRB7, MIEN1, DROSHA, MIR4728, MIR4458, PGAP3, MIR4636, ERBB2, TAS2R1, SNORD72, RXFP3, TTC33, RETREG1, ZNF622, LOC100506548, SEMA5A, SUB1, BASP1, IKZF3, CARD6, PRKAA1, SNORD123, LOC340113, RPL37,
MARCHF11, NPR3, AMACR, PLCXD3, PTGER4, C1QTNF3, LOC401177, C7, MYO10, SLC45A2, MROH2B, NUP155, RICTOR, SLC1A3, C6, C9, IL7R, GDNF-AS1, LOC100130744, MIR3650, DAB2, MIR4637, SPEF2, LIFR, WDR70,
GDNF, EGFLAM, EGFLAM-AS4, EGFLAM-AS2, ANKH, OTULINL, CPLANE1, DNAH5, FYB1, LOC646719, TRIO, RIMOC1, HMGCS1, LOC100132356, GHR, NIPBL, CAPSL, ANXA2R, OSMR, LOC153684, LOC100506639, ZBTB35, OXCT1, LOC648987, CCL28,
FBXO4, PAIP1, UGT3A2, MRPS30, UGT3A1, CCDC152, RANBP3L, FBXL7, SKP2, C5orf34, TMEM267, SELENOP, MIR580, LMBRD2, AGXT2, TTC23L, BRIX1, FGF10, DNAJC21, PRLR, RAD1, HCN1, RAI14, NNT, LOC340107,
LRATD2, TMEM144, OR2T10, OR2T11, SPOCK2, XPNPEP3, GASK1B, RBX1, CHST3, PDE4D, OR2T34, ANAPC16, ASCC1, ABR, TBCE, GPR137B, NID1, MIR1537, LYST, GNG4, GGPS1, B3GALNT2, CHRM3, ERO1B, SLC4A2,
ABCB8, ATG9B, SMARCD3, LOC100130331, GBX1, ASB10, TMUB1, ASIC3, ABCF2, AGAP3, MIR671, NOS3, CHPF2, ZP4, FASTK, KCNH2, CDK5, ASTN2, ZNF692, ARID4B, PGBD2, OR2T29, OR2T35, OR2M5, ZNF672,
SNORA11, MIR1256, KIF26B, SMYD3, HIF1A, L3MBTL4, MIR4317, LINC00184, HIF1A-AS2, AKAIN1, RYR2, ZBTB14, IRF2BP2, LINC00667, CFAP70, OR6Y1, EPB41L3, COL26A1, ARHGAP28, GBA1LP, LOC727896, LPIN2, DLGAP1-AS5, EMILIN2, MYOM1,
PCAT1, SNORD5, UBXN2B, DLGAP1, CYP7A1, MIR4696, LMTK2, BHLHA15, RNF169, CHRDL2, TDRD10, TECPR1, MIR1206, MIR1205, MIR1208, MIR1207, MIR591, BZW2, LINC02912, CCAT1, POU5F1B, MIR4278, TENT4A, LOC442132, BRD9,
ADCY2, ZFR, MIR4279, MTMR12, ADAMTS12, LOC285692, PDZD2, GOLPH3, CTNND2, LSP1P3, CDH6, PRDM9, CDH10, CDH9, PMCHL1, CDH12, CDH18, GUSBP1, SNORD112, MIR1204, PVT1

Low copy number (25):
- DCTD (dCMP deaminase)
- CIBAR1P2 (CIBAR1 pseudogene 2)
- CLDN22 (claudin 22)
- CLDN24 (claudin 24)
- WWC2 (WW and C2 domain containing 2)
- CDKN2AIP (CDKN2A interacting protein)
- WWC2-AS2 (WWC2 antisense RNA 2)
- ZFP42 (ZFP42 zinc finger protein)
- TRIML1 (tripartite motif family like 1)
- TRIML2 (tripartite motif family like 2)
- LOC339975 (uncharacterized LOC339975)
- MIR1305 (microRNA 1305)
- MGC45800
- ULK4P3 (ULK4 pseudogene 3)
- TENM3 (teneurin transmembrane protein 3)
- GOLGA8T (golgin A8 family member T)
- ULK4P1 (ULK4 pseudogene 1)
- CTNNA1 (catenin alpha 1)
- CHRFAM7A (CHRNA7 (exons 5-10) and FAM7A (exons A-E) fusion)
- LINC02249 (long independently transcribed non-coding RNA 2249)
- TMPRSS11E (transmembrane serine protease 11E)
- FOXC1 (forkhead box C1)
- GMDS (GDP-mannose 4,6-dehydratase)
- SPATA31A6 (SPATA31 subfamily A member 6)
- CNTNAP3B (contactin associated protein family member 3B)
